Sptbn1 (spectrin beta, non-erythrocytic 1)
Mus musculus, TransmiR v3, ChIP-seq

Level 1: binding at a predicted promoter (125):
- mmu-mir-12188
- mmu-mir-1942
- mmu-mir-19a
- mmu-mir-1945
- mmu-mir-23b
- mmu-mir-7233
- mmu-mir-3474
- mmu-mir-1932
- mmu-mir-1970b
- mmu-mir-92a-1
- mmu-mir-345
- mmu-mir-27a
- mmu-mir-762
- mmu-mir-5103
- mmu-mir-126a
- mmu-mir-1956
- mmu-mir-874
- mmu-mir-698
- mmu-mir-5135
- mmu-mir-7047
- mmu-mir-6546
- mmu-mir-3083b
- mmu-mir-10a
- mmu-mir-7091
- mmu-mir-7043
- mmu-mir-7655
- mmu-mir-3074-2
- mmu-mir-5100
- mmu-mir-1953
- mmu-mir-6915
- mmu-mir-151
- mmu-mir-92b
- mmu-mir-7000
- mmu-mir-8111
- mmu-mir-1962
- mmu-mir-107
- mmu-mir-1291
- mmu-mir-6956
- mmu-mir-688
- mmu-mir-7060
- mmu-mir-1903
- mmu-mir-138-2
- mmu-mir-6769b
- mmu-mir-5620
- mmu-mir-6957
- mmu-mir-5136
- mmu-mir-497b
- mmu-mir-713
- mmu-mir-1948
- mmu-mir-26a-1
- mmu-mir-1941
- mmu-mir-3960
- mmu-mir-6397
- mmu-mir-1902
- mmu-mir-718
- mmu-mir-695
- mmu-mir-28a
- mmu-mir-7040
- mmu-mir-12197
- mmu-mir-27b
- mmu-mir-187
- mmu-mir-2861
- mmu-mir-12187
- mmu-mir-12192
- mmu-mir-7023
- mmu-mir-6361
- mmu-mir-7656
- mmu-mir-6376
- mmu-mir-6924
- mmu-mir-702
- mmu-mir-5615-1
- mmu-mir-8102
- mmu-mir-7666
- mmu-mir-8107
- mmu-mir-6953
- mmu-mir-760
- mmu-mir-1946b
- mmu-mir-7051
- mmu-mir-17
- mmu-mir-6926
- mmu-mir-7658
- mmu-mir-12185
- mmu-mir-12206
- mmu-mir-12186
- mmu-mir-19b-1
- mmu-mir-484
- mmu-mir-128-1
- mmu-mir-6914
- mmu-mir-18a
- mmu-mir-7085
- mmu-mir-21c
- mmu-mir-23a
- mmu-mir-5623
- mmu-mir-5119
- mmu-mir-24-2
- mmu-mir-486a
- mmu-mir-12178
- mmu-mir-6374
- mmu-mir-12202
- mmu-mir-1231
- mmu-mir-496b
- mmu-mir-8105
- mmu-mir-7671
- mmu-mir-12180
- mmu-mir-1933
- mmu-mir-338
- mmu-mir-5627
- mmu-mir-5615-2
- mmu-mir-146b
- mmu-mir-1955
- mmu-mir-6939
- mmu-mir-7073
- mmu-mir-101c
- mmu-mir-8090
- mmu-mir-5106
- mmu-mir-6236
- mmu-mir-6919
- mmu-mir-326
- mmu-mir-24-1
- mmu-mir-1893
- mmu-mir-8109
- mmu-mir-12193
- mmu-mir-1970c
- mmu-mir-20a
- mmu-mir-6927

Level 2: binding at a promoter supported by high-throughput data (299):
mmu-mir-7647, mmu-mir-6947, mmu-mir-7012, mmu-mir-7049, mmu-mir-744, mmu-mir-30e, mmu-mir-16-2, mmu-mir-3091, mmu-mir-5123, mmu-mir-6936, mmu-mir-7036b, mmu-mir-5625, mmu-mir-340, mmu-mir-7021, mmu-mir-7075, mmu-mir-692-1, mmu-mir-3112, mmu-mir-7237, mmu-mir-6976, mmu-mir-15a, mmu-mir-186, mmu-mir-7669, mmu-mir-7a-1, mmu-mir-6971, mmu-mir-3473d,
mmu-mir-7663, mmu-mir-1b, mmu-mir-6997, mmu-mir-8106, mmu-mir-7064, mmu-mir-423, mmu-mir-6913, mmu-mir-6951, mmu-mir-7034, mmu-mir-6961, mmu-mir-6966, mmu-mir-500, mmu-mir-3082, mmu-mir-1964, mmu-mir-1958, mmu-mir-3094, mmu-mir-3535, mmu-mir-146a, mmu-mir-7002, mmu-mir-501, mmu-mir-6990, mmu-mir-686, mmu-mir-7648, mmu-mir-5132, mmu-mir-6904,
mmu-mir-761, mmu-mir-7068, mmu-mir-3103, mmu-mir-7071, mmu-mir-6910, mmu-mir-7024, mmu-mir-7038, mmu-mir-1960, mmu-mir-7116, mmu-mir-320, mmu-mir-140, mmu-mir-343, mmu-mir-6978, mmu-mir-6933, mmu-mir-106b, mmu-mir-7677, mmu-mir-7015, mmu-mir-6905, mmu-mir-93, mmu-mir-1192, mmu-mir-350, mmu-mir-6937, mmu-mir-5134, mmu-mir-3066, mmu-mir-5616,
mmu-mir-3057, mmu-mir-5116, mmu-mir-1929, mmu-mir-719, mmu-mir-8103, mmu-mir-7668, mmu-mir-6958, mmu-mir-3076, mmu-mir-7661, mmu-mir-7008, mmu-mir-7036a, mmu-mir-6898, mmu-mir-207, mmu-mir-5121, mmu-mir-7037, mmu-mir-7088, mmu-mir-707, mmu-mir-185, mmu-mir-5618, mmu-mir-6964, mmu-mir-15b, mmu-mir-6922, mmu-mir-22, mmu-mir-6403, mmu-mir-7687,
mmu-mir-7652, mmu-mir-6986, mmu-mir-3101, mmu-mir-7022, mmu-mir-7057, mmu-mir-8095, mmu-mir-8098, mmu-mir-6965, mmu-mir-7672, mmu-mir-1951, mmu-mir-709, mmu-mir-7052, mmu-mir-532, mmu-mir-664, mmu-mir-872, mmu-mir-3113, mmu-mir-6929, mmu-mir-8112, mmu-mir-7682, mmu-mir-7650, mmu-mir-3064, mmu-mir-6928, mmu-mir-1191a, mmu-mir-7033, mmu-mir-7676-1,
mmu-mir-3062, mmu-mir-6970, mmu-mir-7046, mmu-mir-3058, mmu-mir-7059, mmu-mir-6359, mmu-mir-5621, mmu-mir-7030, mmu-mir-5122, mmu-mir-1896, mmu-mir-7069, mmu-mir-1843b, mmu-mir-6921, mmu-mir-6916, mmu-mir-1306, mmu-mir-7067, mmu-mir-6930, mmu-mir-6992, mmu-mir-6988, mmu-mir-25, mmu-mir-7027, mmu-mir-3061, mmu-mir-5133, mmu-mir-7026, mmu-mir-877,
mmu-mir-5131, mmu-mir-32, mmu-mir-7054, mmu-mir-6931, mmu-mir-6400, mmu-mir-7048, mmu-mir-3084-1, mmu-mir-3569, mmu-mir-7001, mmu-mir-16-1, mmu-mir-1894, mmu-mir-7028, mmu-mir-7045, mmu-mir-6967-1, mmu-mir-3069, mmu-mir-7061, mmu-mir-6902, mmu-mir-1950, mmu-mir-3620, mmu-mir-1190, mmu-mir-6407, mmu-mir-6912, mmu-mir-7079, mmu-mir-6516, mmu-mir-6955,
mmu-mir-697, mmu-mir-1938, mmu-mir-7090, mmu-mir-6954, mmu-mir-33, mmu-let-7i, mmu-mir-6897, mmu-mir-7065, mmu-mir-7219, mmu-mir-188, mmu-mir-7077, mmu-mir-139, mmu-mir-6942, mmu-mir-6968, mmu-mir-7115, mmu-mir-5113, mmu-mir-5622, mmu-mir-5125, mmu-mir-1934, mmu-mir-704, mmu-mir-6979, mmu-mir-6908, mmu-mir-219b, mmu-mir-148b, mmu-mir-6984,
mmu-mir-7081, mmu-mir-324, mmu-mir-6938, mmu-mir-7029, mmu-mir-8094, mmu-mir-6959, mmu-mir-6948, mmu-mir-693, mmu-mir-7042, mmu-mir-103-2, mmu-mir-7646, mmu-mir-671, mmu-mir-7053, mmu-mir-1843a, mmu-mir-30c-1, mmu-mir-101b, mmu-mir-1839, mmu-mir-6391, mmu-mir-7070, mmu-mir-7082, mmu-mir-3618, mmu-mir-30d, mmu-mir-6345, mmu-mir-7675, mmu-mir-6907,
mmu-mir-98, mmu-let-7f-2, mmu-mir-339, mmu-mir-1967, mmu-mir-6960, mmu-mir-6994, mmu-mir-700, mmu-mir-8101, mmu-mir-7674, mmu-mir-706, mmu-mir-3473g, mmu-mir-301a, mmu-mir-26b, mmu-mir-6977, mmu-mir-1943, mmu-mir-6975, mmu-mir-7003, mmu-mir-8097, mmu-mir-6371, mmu-mir-425, mmu-mir-21a, mmu-mir-7084, mmu-mir-7063, mmu-mir-678, mmu-mir-103-1,
mmu-let-7g, mmu-mir-6967-2, mmu-mir-1957a, mmu-mir-3098, mmu-mir-7089, mmu-mir-7235, mmu-mir-223, mmu-mir-3473e, mmu-mir-7009, mmu-mir-6911, mmu-mir-6903, mmu-mir-8092, mmu-mir-6946, mmu-mir-6998, mmu-mir-361, mmu-mir-148a, mmu-mir-3068, mmu-mir-7651, mmu-mir-3084-2, mmu-mir-3572, mmu-mir-8118, mmu-mir-362, mmu-mir-7078, mmu-mir-6987, mmu-mir-1249,
mmu-mir-8093, mmu-mir-7238, mmu-mir-7225, mmu-mir-491, mmu-mir-6999, mmu-mir-3077, mmu-mir-6952, mmu-mir-1930, mmu-mir-1983, mmu-mir-7017, mmu-mir-331, mmu-mir-6418, mmu-mir-191, mmu-mir-6920, mmu-mir-6541, mmu-mir-6985, mmu-mir-1198, mmu-mir-3097, mmu-mir-6900, mmu-mir-1981, mmu-mir-7670, mmu-mir-5619, mmu-mir-7676-2, mmu-mir-5114
